GO term: sphingolipid metabolic process
Species: Drosophila melanogaster
Database: Gene Ontology annotations
Description: The chemical reactions and pathways involving sphingolipids, any of a class of lipids containing the long-chain amine diol sphingosine or a closely related base (a sphingoid).
Identifier: GO:0006665
Synonyms: sphingolipid metabolism
Parent terms: is a lipid metabolic process
Child terms with annotated genes: ceramide metabolic process (22); sphingomyelin metabolic process (6); glycosphingolipid metabolic process (14); sphingolipid biosynthetic process (52); sphingolipid catabolic process (12); sphingoid metabolic process (7)
Aspect: biological process
Evidence codes: IBA biological aspect of ancestor; IDA direct assay; IEA electronic annotation; IMP mutant phenotype; ISS sequence or structural similarity

Genes annotated directly (7):
- bwa (brain washing): involved in, ISS; IEA
- CDase (Ceramidase): involved in, IDA PMID:12153720
- cert (ceramide transfer protein): involved in, IMP PMID:17592126
- Sap-r (Saposin-related): involved in, IMP PMID:27913291; IEA; IBA
- Sc2 (Sc2): involved in, IBA
- Sk1 (Sphingosine kinase 1): involved in, IDA PMID:14722126
- Sk2 (Sphingosine kinase 2): involved in, IDA PMID:14722126

Genes annotated directly: involved in, IEA (6):
Sply nSMase Gba1a Gba1b schlank GlcT

Further genes annotated to more specific terms (50):
alpha4GT1, alpha4GT2, Baldspot, beta4GalNAcTA, beta4GalNAcTB, bond, brn, Cerk, CG15533, CG15534, CG16904, CG16935, CG17821, CG18609, CG30008, CG31141, CG31522, CG31523, CG33090, CG33110, CG3376, CG34194, CG5326, CG6660, CG6962,
CG7997, CG8534, CG9458, CG9459, Cpes, egh, Elo68alpha, Elo68beta, eloF, Elovl7, Fa2h, GABPI, ghi, GlcAT-P, GlcAT-S, Hacd1, Hacd2, ifc, Kdsr, lace, Mulk, ORMDL, sit, SMSr, Spt-I
